# MAP3K5 (mitogen-activated protein kinase kinase kinase 5)

Organism: Homo sapiens
Source: KEA3, prePPI library
Content: binding partners predicted by PrePPI

Interacting proteins (674):
AAK1 ABL1 ABL2 ABR ACAP2 ACVR1 ACVR1B ACVR1C ACVR2A ACVR2B ACVRL1 AIDA AKAP13 AKT1 AKT2 AKT3 AKTIP ALK AMHR2 ANAPC4 ANKRD17 AP2A2 APC APOBEC3G APP
ARAF ARHGAP4 ARHGEF18 ARHGEF3 ARHGEF6 ARRB1 ARRB2 ATAD3A ATR AURKA AURKC AXL BAG5 BCCIP BIRC2 BIRC7 BLK BMPR1A BMPR1B BMPR2 BMX BRAF BRSK2 BTK BUB1B
CAMK1D CAMK2A CAMK2D CAMK2G CAMK4 CAMKK1 CAMKK2 CAMKV CAMP CARD9 CASP1 CASP10 CASP2 CASP3 CASP4 CASP8 CASP8AP2 CAV3 CCDC88C CCNA2 CCNB1 CCND1 CCND2 CCND3 CCNE2
CCNG1 CCNT1 CCNT2 CCNY CD28 CD74 CDC16 CDC25A CDC42BPA CDC42BPB CDC42BPG CDC42EP5 CDK1 CDK10 CDK11A CDK11B CDK12 CDK13 CDK14 CDK15 CDK16 CDK17 CDK18 CDK2 CDK3
CDK4 CDK5 CDK5R1 CDK5R2 CDK6 CDK7 CDK8 CDK9 CDKL1 CDKL2 CDKL3 CDKL4 CDKL5 CDKN1A CERT1 CFLAR CHEK1 CHEK2 CHUK CILK1 CIT CLK1 CLK2 CLK3 CLK4
COQ8A CREBBP CRKL CRYAB CSF1 CSF1R CSK CSNK1A1 CSNK1A1L CSNK1D CSNK1E CSNK1G1 CSNK1G2 CSNK1G3 CSNK2A1 CSNK2A2 CSNK2A3 CXCR4 DAB2IP DAP DAPK1 DAPK2 DAPK3 DAXX DBNL
DCLK1 DCLK2 DCLK3 DDR1 DDR2 DDX3X DEDD DEDD2 DGKK DGKZ DIABLO DIPK1A DMD DPF2 DSTYK DUSP10 DUSP19 DYRK1A DYRK1B DYRK2 DYRK4 ECT2 EDN1 EGFR EIF2AK1
EIF2AK2 EIF2AK3 EP300 EPHA1 EPHA10 EPHA2 EPHA3 EPHA4 EPHA5 EPHA6 EPHA7 EPHA8 EPHB1 EPHB2 EPHB3 EPHB4 EPHB6 ERBB2 ERBB3 ERCC6 ERN1 ERN2 EVA1C FAS FEM1B
FER FES FGD2 FGD3 FGD4 FGFR1 FGFR2 FGFR3 FGFR4 FGR FLT1 FOXO1 FPR1 FRK FRS2 FYN GAB2 GADD45B GAK GAPDH GEMIN5 GIT2 GLRX GNA12 GNA13
GRB2 GRK1 GRK2 GRK3 GRK4 GRK5 GRK6 GRK7 GSK3A GSK3B GSTM1 GSTP1 GTF2B GTF2H1 HACD3 HCK HCLS1 HIPK1 HIPK2 HIPK3 HIPK4 HOMER1 HSP90AA1 HSP90AB1 HSPA4
IBTK IGBP1 IGF1R IKBKB IKBKE IL1B ILK INPPL1 INSR INSRR IRAK1 IRAK2 IRAK3 IRAK4 IRS1 IRS2 ITGA1 ITGB3BP ITK ITSN1 JAK1 JAK2 JAK3 KALRN KDR
KIT KMT2A KSR1 LATS1 LATS2 LAX1 LCK LIMK1 LIMK2 LMTK1 LMTK2 LRRK1 LRRK2 LYN MADD MAK MAP2K1 MAP2K2 MAP2K3 MAP2K4 MAP2K5 MAP2K6 MAP2K7 MAP3K1 MAP3K10
MAP3K11 MAP3K12 MAP3K13 MAP3K14 MAP3K15 MAP3K19 MAP3K2 MAP3K20 MAP3K21 MAP3K3 MAP3K4 MAP3K5 MAP3K6 MAP3K7 MAP3K8 MAP3K9 MAP4K1 MAP4K2 MAP4K3 MAP4K4 MAP4K5 MAPK1 MAPK10 MAPK11 MAPK12
MAPK13 MAPK14 MAPK15 MAPK3 MAPK4 MAPK6 MAPK7 MAPK8 MAPK8IP1 MAPK8IP2 MAPK8IP3 MAPK9 MAPKAPK2 MAPKAPK3 MAPKBP1 MARK1 MARK2 MARK3 MARK4 MAST1 MAST2 MAST3 MAST4 MASTL MATK
MBP MCRS1 MDFI MDFIC MELK MERTK MIER1 MINK1 MKNK1 MKNK2 MLKL MOK MUL1 MUSK MYLK2 MYLK3 NACC1 NCOR1 NEDD4 NEDD4L NEK1 NEK10 NEK11 NEK2 NEK3
NEK4 NEK5 NEK6 NEK7 NEK9 NET1 NFKBIA NFKBID NFX1 NIBAN1 NIM1K NLK NOD1 NOD2 NOTCH2 NRBP1 NRBP2 NTRK1 NTRK2 NTRK3 NUAK1 NUAK2 OBSCN OSBPL9 OTUD7B
OXSR1 PAK1 PAK2 PAK3 PAK4 PAK5 PAK6 PAN3 PARK7 PDCD10 PDCD4 PDCD6 PDGFRA PDGFRB PDIK1L PDPK1 PDPK2P PHIP PHKG1 PHKG2 PHLDA3 PIK3CB PIK3R1 PIM1 PIM2
PIM3 PINK1 PKIA PKIB PKIG PKMYT1 PKN1 PKN2 PKN3 PLA2G1B PLEK PLEKHA1 PLEKHG2 PLK1 PLK2 PLK3 PLK4 PNCK POMK PPARGC1A PPP1R2 PPP3R1 PPP5C PRAG1 PREX1
PRKAA1 PRKAA2 PRKAB1 PRKAB2 PRKACA PRKACB PRKACG PRKAG2 PRKAR1B PRKAR2A PRKAR2B PRKCA PRKCB PRKCD PRKCE PRKCG PRKCH PRKCI PRKCQ PRKCZ PRKD1 PRKD2 PRKD3 PRKG1 PRKG2
PRKX PRP4K PSEN1 PSKH1 PSKH2 PSMC1 PSMC2 PSMC3 PSMC4 PSMC5 PSMD10 PSME1 PTK2 PTK2B PTK6 PTPN11 PXK QARS1 RABGAP1L RAF1 RAPGEF3 RB1 RB1CC1 RBL1 RBL2
RBPMS RCOR1 RET RIOK3 RIPK1 RIPK2 RIPK3 RNF168 ROCK1 ROCK2 ROR1 ROR2 ROS1 RPS6KA1 RPS6KA2 RPS6KA3 RPS6KA4 RPS6KA5 RPS6KA6 RPS6KB1 RPS6KB2 RPS6KC1 RPS6KL1 RYK RYR2
SBK1 SBK2 SCYL1 SCYL2 SCYL3 SENP1 SFN SGK1 SGK2 SGK3 SH2D1A SH2D3A SH2D3C SH3RF1 SHC1 SIAH1 SIK1 SIK2 SIK3 SLK SMN1 SNRK SNX6 SOCS1 SOCS3
SOS1 SOS2 SOX2 SP100 SP110 SPHK2 SPN SPRED1 SPRED2 SPRED3 SQSTM1 SRC SRPK1 SRPK2 STK10 STK11 STK17A STK17B STK24 STK25 STK26 STK3 STK31 STK32A STK32B
STK32C STK33 STK35 STK38 STK38L STK39 STK4 STK40 STKLD1 STRADA STRADB STUB1 STYK1 SYK TAB2 TAOK1 TAOK2 TAOK3 TBCK TBK1 TEC TEK TESK2 TEX14 TFG
TGFA TGFBR1 TGFBR2 TIAM1 TIAM2 TIE1 TLK1 TLK2 TLR6 TLR9 TNFAIP3 TNFRSF10A TNFRSF10B TNFRSF11A TNFRSF19 TNFSF13B TNIK TNK2 TNNT2 TOR1AIP1 TP53BP2 TPD52L1 TRAF1 TRAF2 TRAF3
TRAF4 TRAF5 TRAF6 TRIB1 TRIB2 TRIB3 TRIO TSSK1B TSSK2 TSSK3 TSSK4 TTBK1 TTBK2 TTK TXK TXN TXN2 TYK2 UBR2 UCKL1 UHMK1 ULK1 ULK2 ULK3 USP9X
VAV1 VAV2 VAV3 VDR VRK2 VRK3 WASL WEE1 WNK1 WNK2 WNT5A XIAP YES1 YWHAB YWHAE YWHAG YWHAH YWHAQ YWHAZ ZAP70 ZEB2 ZFP36 ZMYND8 ZNF622
